Organism: Homo sapiens
Source: KEA3, GTEx.coexp library
Content: genes co-expressed with the kinase across GTEx samples

Co-expressed genes (300):
NKD1, GNB4, CWF19L2, LINC00310, SCARF2, RBM27, FGF13-AS1, UBE2Q2, FHL5, PARVA, GINM1, CPED1, CCN5, EVC2, CC2D2A, RNF180, MAP7D3, DSTN, ACTA2-AS1, KLF7, ACOT9, IRAG1, BNIP2, TMTC1, CCDC50,
PTGIS, GPC6, C1QTNF7, TOR1AIP1, ZNF665, CRTAP, KIRREL1, FBLIM1, EBF1, RBMS3, CSRP2, CSPG4, SEPTIN10, GRK5, PDE5A, MYH11, CWC22, C1QTNF2, PDGFC, RSF1, COL18A1, TIMP2, ALDH1B1, ANGPT1, TAF5L,
TCF7L1, ZNF136, SELENOM, MYO1C, DIXDC1, STAG1, RTL8B, TWSG1, PPP1R12B, RECQL, ACTA2, SORBS1, NR2F2-AS1, PICALM, LAMC1, OPN1SW, CRTC3, ATP10A, FERMT2, NIBAN1, RAP1B, ANGPTL1, ZNF322, HEY2, WTIP,
HTR1B, FOXC2, MSRB3, TRABD2B, ZNF699, PALLD, PTPRG, KANK2, LOXL1-AS1, FAT4, TLN1, LDLRAD2, UBA2, DDX50, PIK3CA, PAWR, RAB34, LRRFIP1, EPS8, LETR1, CCDC107, SEC23A, HMGN4, ESYT2, ARSJ,
STIMATE, FAM20B, PCDHB7, ACTN4, HLX-AS1, PTPN12, TBXA2R, HRCT1, SNX2, OSTM1, PPP1R12A, TPM2, ITGB1, CCDC102A, SESTD1, IQGAP1, STXBP4, METTL24, ZC3H7A, JAM3, KCTD10, SOD3, AEBP2, ERCC6L2, ACTB,
ARL13B, CORO1C, TMEM43, STK38L, FOXL1, PLS3, PARD3B, RRAS, PDZRN3, LINC01352, WWTR1, ATL3, WDR1, ADAMTS9-AS2, NBEAL1, TMSB15B, DNAJC13, TMEM47, FTX, SYDE1, TBX18, GPR20, ITGA1, COL8A2, SNX7,
RAP1A, ADH5, PRKAA1, CRIM1, MYOCD, RAB23, ARHGAP10, MARVELD1, FMOD, HECTD2, RASSF3, POLK, ENAH, EHD2, UGGT2, COL14A1, MBNL1, GPC4, SLMAP, ACTN1, ZNF639, JAK2, AOC3, AXL, AIDA,
TSPAN2, ADIRF, HSPG2, CHURC1, FOXC1, LMOD1, ACVR1, PPP1R14A, UBP1, RBPMS, TASP1, SNX18, NOTCH3, ENOX2, SPOPL, MSC-AS1, FLNA, ILK, VCL, S1PR3, SLC4A7, COL8A1, CDC73, MIB1, PKD2,
MRGPRF-AS1, PCSK7, PABPC5, CCDC3, SMIM10, PRKG1, MAPRE1, ZFHX3, PDZRN4, CLIC4, WDR44, SH3BGRL, ESD, KLF12, FBXL3, ANTXR2, AKT3, RHOA, IPO8, MYADM, LTBP1, PABIR1, RSU1, FILIP1L, MMGT1,
SETMAR, CALD1, CAVIN1, DOCK11, LPP, ARHGEF39, PRELP, SUN2, ROCK2, ADARB1, CFAP97, DIAPH2, CALHM5, CAVIN3, COL4A2, SUSD5, ANO6, SETD1B, PDGFRB, CD151, AMIGO2, HDX, MCAM, MYL9, TNS1,
MTMR2, SNX9, EXT1, CAV1, CHSY3, FRY, RASL12, ZNF148, LATS2, ATP11C, CNTLN, ATP8B2, BMPR1A, ROR1, SMARCE1, ZBTB8A, TGFB1I1, PITPNB, KCNMB1, AFAP1, PBRM1, KCTD9, ATF7, SETBP1, TACC1,
ECM2, NTF3, DORIP1, YAP1, PRIMPOL, WWC3, ITGA5, TAGLN, MIER1, SH3RF3, SSR4P1, KLHL20, ANTXR1, PPP1CB, EOGT, ARHGEF17, PHC3, WASHC4, REEP3, INPP5B, STX2, PXDC1, LEPROT, POGLUT3, LINC02817

Kinase: ROCK1 (Rho associated coiled-coil containing protein kinase 1)
